Organism: Sus scrofa
Source: Gene Ontology annotations
Aspect: biological process
Evidence codes: IBA biological aspect of ancestor; IEA electronic annotation

Genes annotated directly (1):
- BBS1 (Bardet-Biedl syndrome 1): involved in, IEA; IBA

Genes annotated directly: involved in, IEA (13):
BBS10, BBS2, BBS7, C2CD3, CEP126, CEP250, CEP89, DCTN1, ENKD1, KCNF1, KCNJ10, KCNQ1, TTC8

Genes annotated directly: involved in, IBA (12):
ARL13A, CCDC13, CEP290, CSNK1D, GORAB, IFT122, IFT57, IFT88, NPHP1, RPGRIP1, RPGRIP1L, TMEM216

Genes annotated directly: involved in, IBA; IEA (4):
TMEM107, TMEM17, FUZ, PCM1

GO term: non-motile cilium assembly
The aggregation, arrangement and bonding together of a set of components to form a non-motile cilium.
Identifier: GO:1905515
Synonyms: non-motile cilium formation; nonmotile cilium assembly; nonmotile cilium formation
Parent terms: is a cilium assembly
